negative regulation of pinocytosis (GO:0048550)
Mus musculus, miEAA, GO Annotations indirect mature

microRNAs (7):
mmu-miR-301b-3p, mmu-miR-297a-5p, mmu-miR-17-5p, mmu-miR-155-5p, mmu-miR-203-3p, mmu-miR-340-5p, mmu-miR-19b-3p
